Organism: Homo sapiens
Source: miEAA, GO Annotations indirect mature

microRNAs (133):
hsa-miR-4458 hsa-miR-30c-1-3p hsa-miR-5010-5p hsa-miR-3175 hsa-miR-3192-5p hsa-miR-6887-5p hsa-let-7b-5p hsa-miR-8068 hsa-let-7g-5p hsa-miR-6733-5p hsa-miR-6129 hsa-miR-4434 hsa-miR-6883-5p hsa-miR-624-5p hsa-miR-764 hsa-miR-3153 hsa-miR-4728-5p hsa-miR-6130 hsa-miR-7977 hsa-miR-4481 hsa-miR-1343-5p hsa-miR-4739 hsa-miR-4525 hsa-miR-5698 hsa-miR-4447
hsa-miR-3179 hsa-let-7f-5p hsa-miR-6878-5p hsa-miR-5585-3p hsa-miR-1249-5p hsa-miR-6127 hsa-miR-3154 hsa-miR-6857-5p hsa-miR-194-3p hsa-miR-491-5p hsa-miR-6795-5p hsa-miR-7845-5p hsa-miR-1291 hsa-let-7i-5p hsa-miR-939-5p hsa-miR-92a-2-5p hsa-miR-6739-5p hsa-miR-5093 hsa-miR-7150 hsa-miR-6797-3p hsa-miR-6756-5p hsa-miR-211-3p hsa-miR-4284 hsa-let-7d-5p hsa-miR-513c-3p
hsa-miR-4534 hsa-miR-6076 hsa-miR-6766-5p hsa-miR-383-3p hsa-miR-203a-3p hsa-miR-4276 hsa-miR-202-3p hsa-miR-504-3p hsa-miR-4472 hsa-miR-625-5p hsa-miR-6514-5p hsa-miR-552-3p hsa-miR-6788-5p hsa-miR-98-5p hsa-miR-513a-3p hsa-miR-6873-5p hsa-miR-6775-3p hsa-let-7c-5p hsa-miR-4500 hsa-let-7e-5p hsa-miR-6868-5p hsa-miR-6785-5p hsa-miR-149-3p hsa-miR-4745-5p hsa-miR-4665-5p
hsa-miR-3074-3p hsa-miR-24-3p hsa-miR-1321 hsa-miR-4292 hsa-miR-4474-5p hsa-miR-205-3p hsa-miR-6791-5p hsa-miR-3934-5p hsa-miR-6731-5p hsa-miR-8085 hsa-miR-3150a-3p hsa-miR-4677-3p hsa-miR-125a-3p hsa-miR-30d-3p hsa-miR-4424 hsa-miR-1275 hsa-miR-4723-5p hsa-miR-6133 hsa-miR-1207-5p hsa-miR-6770-5p hsa-miR-4763-3p hsa-miR-5681a hsa-miR-7111-5p hsa-miR-1296-3p hsa-miR-30e-3p
hsa-miR-9-5p hsa-miR-4516 hsa-miR-431-3p hsa-miR-4756-5p hsa-miR-603 hsa-miR-4716-3p hsa-miR-6797-5p hsa-miR-4679 hsa-miR-6825-5p hsa-miR-877-3p hsa-miR-122-5p hsa-miR-30c-2-3p hsa-miR-4736 hsa-let-7a-5p hsa-miR-6763-5p hsa-miR-106a-3p hsa-miR-8082 hsa-miR-6782-5p hsa-miR-654-3p hsa-miR-5703 hsa-miR-6804-5p hsa-miR-8076 hsa-miR-4510 hsa-miR-4450 hsa-miR-30a-3p
hsa-miR-514b-5p hsa-miR-6870-5p hsa-miR-5693 hsa-miR-3688-3p hsa-miR-5700 hsa-miR-3606-3p hsa-miR-6757-3p hsa-miR-6794-5p

microRNA set: negative regulation of action potential (GO:0045759)
